TTF2 (Homo sapiens): relations recorded in MSigDB transcription factor motif sets

TTF2 has its expression controlled by HOXA9; MEIS1; SP1; VSX1.